DNA helicase activity
Sus scrofa, Gene Ontology annotations

Unwinding of a DNA helix, driven by ATP hydrolysis.

Identifier: GO:0003678
Synonyms: ATP-dependent DNA helicase activity
Parent terms: is a helicase activity; is a ATP-dependent activity, acting on DNA
Child terms with annotated genes: four-way junction helicase activity (6); single-stranded DNA helicase activity (16); double-stranded DNA helicase activity (3); 3'-5' DNA helicase activity (18); 5'-3' DNA helicase activity (11); forked DNA-dependent helicase activity (2)
Aspect: molecular function
Evidence codes: IBA biological aspect of ancestor; IEA electronic annotation

Genes annotated directly (5):
- DHX30 (DExH-box helicase 30): enables, IBA
- HFM1 (helicase for meiosis 1): enables, IBA
- MCM7 (minichromosome maintenance complex component 7): contributes to, IEA | enables, IEA
- MRE11 (MRE11 homolog, double strand break repair nuclease): contributes to, IEA
- RAD50 (RAD50 double strand break repair protein): contributes to, IEA

Genes annotated directly: enables, IEA (25):
- BLM (BLM RecQ like helicase)
- CHD1L (chromodomain helicase DNA binding protein 1 like)
- CHD8 (chromodomain helicase DNA binding protein 8)
- DDX3X (DEAD-box helicase 3 X-linked)
- DHX9 (DExH-box helicase 9)
- DNA2 (DNA replication helicase/nuclease 2)
- ERCC3 (ERCC excision repair 3, TFIIH core complex helicase subunit)
- ERCC6L (ERCC excision repair 6 like, spindle assembly checkpoint helicase)
- FBH1 (F-box DNA helicase 1)
- HELB (DNA helicase B)
- MCM2 (minichromosome maintenance complex component 2)
- MCM3 (minichromosome maintenance complex component 3)
- MCM4 (minichromosome maintenance complex component 4)
- MCM5 (minichromosome maintenance complex component 5)
- MCM6 (minichromosome maintenance complex component 6)
- MCM9 (minichromosome maintenance 9 homologous recombination repair factor)
- NAV2 (neuron navigator 2)
- PIF1 (PIF1 5'-to-3' DNA helicase)
- POLQ (DNA polymerase theta)
- RECQL (RecQ like helicase)
- RECQL5 (RecQ like helicase 5)
- SUPV3L1 (Suv3 like RNA helicase)
- WRN (WRN RecQ like helicase)
- XRCC5 (X-ray repair cross complementing 5)
- XRCC6 (X-ray repair cross complementing 6)

Genes annotated directly: enables, IEA; IBA (8):
BRIP1, DDX11, ERCC2, G3BP1, RTEL1, RUVBL1, RUVBL2, TWNK

Further genes annotated to more specific terms (15):
ASCC3 CHTF18 DSCC1 FANCM HELQ IGHMBP2 MCM8 RECQL4 RFC2 RFC3 RFC4 SETX UPF1 WRNIP1 ZGRF1
